# Microvascular Angina

Organism: Homo sapiens
Source: Harmonizome dataset DisGeNET Gene-Disease Associations
Set type: disease
Association: gene-disease associations curated from genetic association studies
Measurement: genetic association by data aggregation from genome-wide association and other genetic association studies

Genes (39):
ACE, ADRB3, APEX1, APOC3, APOD, ATRX, BDKRB1, CARTPT, CBLIF, CD99, CHDH, CNBP, CRP, CYP2C19, DAXX, DLD, EBP, EDN1, FANCB, IFNG, IFNGR1, IFNGR2, IL10, IL6, ITGB2,
LAD1, LIPC, MPI, MTHFR, NOS3, NPY, NSD1, PON1, RAG2, RETN, SGSM3, SREBF1, TNF, VCAM1

Link: https://www.disgenet.org/browser/0/1/0/C0206064
